Organism: Rattus norvegicus
Source: miEAA, GO Annotations indirect mature

microRNAs (3):
- rno-miR-292-5p
- rno-miR-30a-5p
- rno-miR-30e-5p

microRNA set: neuronal dense core vesicle membrane (GO:0099012)
